Gene list: hsa-miR-4299
Species: Homo sapiens
Database: Harmonizome dataset TargetScan Predicted Nonconserved microRNA Targets
Link: http://www.targetscan.org/cgi-bin/targetscan/vert_70/targetscan.cgi?mirg=hsa-miR-4299
Set type: microRNA
Association: target gene-microRNA associations predicted using nonconserved miRNA seed sequences
Measurement: association by computational motif search

Genes (389):
SERPING1, MLF1, HNF4A, UBE2V2, SSMEM1, CCDC127, EPB41, FNDC1, COL25A1, KLHDC9, MCTS1, HGF, ENTPD7, SLMAP, AGTR2, PDCD2, PHYHIPL, SFMBT2, BRIX1, LDLRAD2, B3GALT2, CA3, ATRX, SLC28A3, FLT3,
NAA25, SCML1, LEFTY2, SHISA5, ZSCAN26, GNA14, SLC25A40, RC3H1, PCDH7, CLIP1, ALDH1A3, TBL2, ZAP70, NMB, EXOSC3, PTPRG, LINC01588, ANKRD10, VCF1, TMEM260, ENAM, STMN2, KIRREL3, VAV3, LRRC7,
OR51E1, EVI2A, PLD6, TRPS1, GGA3, STARD3NL, PRR23B, GFRA3, PNP, SLC39A6, CHP1, CEP104, FRMPD2, ARHGAP5, HS6ST2, ELF5, KRT23, PYCR3, NRAP, CCK, ZBTB4, DTD2, KRTAP1-5, NBPF14, CHIT1,
RORB, GTF2I, TSPYL5, NUFIP2, POSTN, MRPL19, SMOC1, CRKL, CFAP97, GPBP1, BMP8A, RBSN, FGF14, GEMIN5, ARHGAP20, BBS10, TMEM232, WDR20, L3MBTL4, RAPH1, LAMTOR3, GALNT6, CDCA5, CD163L1, SLAIN1,
CD300LG, POLR3F, KRTAP4-4, MID1, EPB41L5, RMDN1, DIP2C, TET1, TFPI2, CNEP1R1, SEC11C, LRRC58, GUCY1A1, BTBD9, KRIT1, FPR2, EIF2A, BPNT1, WFDC12, NT5C3B, DEPDC1, THEMIS, SERF1B, SERF1A, ITPK1,
GLIPR2, TLR8, TRIM28, CRNKL1, RIC8B, ZNF540, TACR2, KLK9, ID1, C15orf32, SMIM20, C8orf58, THBD, FCN1, RPAP3, PTTG1IP, PBLD, C18orf63, DNAJB9, RNF180, KRT80, MPP2, LTBP2, MBD2, GAMT,
DYNAP, CCDC80, TBX21, SERP1, TMEM135, PRDM7, ZFAND6, ECE2, PIP4P1, HLTF, HEPACAM2, WDR81, CX3CR1, PDPN, LARP4B, IL18, CC2D2B, SMIM13, SWSAP1, LGALS8, SLC4A8, G2E3, ARL8B, LRRC18, RLIG1,
NFE2L3, CSRP2, DIO2, ARL17A, OPALIN, DCUN1D5, AMER3, C10orf90, GLI2, KCNK7, ZNF493, RAD18, GRIP2, POTEM, C2orf68, CYP1A2, CERT1, PIP4K2C, CLN5, SLC16A2, DEK, VIPAS39, RPH3AL, DEFB125, ALPI,
SIGLECL1, IRS2, COG5, TMEM175, AIF1L, SACK1D, OVCA2, SCMH1, FBN2, ZNF781, MSANTD2, RBFOX1, RGS10, STRIP2, HNMT, COA5, RERE, CREG1, LYST, SLC39A8, TTC39C, CCT4, SIK3, TXLNB, MAOB,
INA, FAM216B, ADAM28, ASB3, CHRNA3, SPTLC2, FBXO32, USP38, KAZN, RAB36, NBN, SLC60A1, CLEC4E, HSPE1-MOB4, RND3, ESRP2, PPM1K, NXF2, PTP4A1, EPHA4, BEND3, ELK3, NXF2B, MTNAP1, MOB4,
KCNC4, CARINH, TPP1, BMERB1, KCNK1, NLGN1, SLC2A5, FNDC3B, FMR1, ZNF627, CLBA1, RAB2B, SHC4, PABPC1L2B, AP3M2, IL1R1, LRRC38, AGPAT1, LRRC8C, SCN4A, DERL3, CALHM5, TGFBR1, ISCA2, LDAH,
MPZL2, RAD51D, RND1, TEX44, ERMN, DNM3, SNRPC, STX11, KLF15, RTL8B, ULBP1, C15orf62, GASK1B, PALM2AKAP2, ASCC1, WWC1, COL6A5, PHACTR2, LIN7A, XRRA1, SMCO2, DBNDD1, ARHGAP42, CAMK2A, PRKG1,
TSPYL4, WLS, KLC2, DPH1, SAMD4B, USP22, TPD52, GPR143, THAP10, RASL10B, MAPDA, PGGHG, FBXO33, HSBP1, ATP6V1C1, TRIM25, NUP43, UBR3, GAR1, MCF2L, RHBG, RPP14, TTC28, TKT, FADD,
MTRFR, FUT2, LPIN2, PDGFC, NEU3, VSIR, CC2D2A, OASL, ZNF331, ADAM33, GTF3C3, MTRNR2L9, VPS53, ZGLP1, PRIMPOL, GNB5, MSR1, LOC401052, SCML2, MDGA2, PDIK1L, CHURC1-FNTB, MUS81, TMEM132D, NTRK2,
FNTB, CENPN, MYLK, CYP7A1, SFXN2, ATF3, LINC01465, ZNF615, ANK1, ATP9A, MOB3A, C11orf58, GPATCH8, PTPN5, AKT3, PIK3AP1, NFIA, RBM25, LRRC3, ZNF510, SNRNP40, IMPA2, NAT1, PLEKHG7, ZMYM3,
PABPC1L2A, WFDC10A, CLHC1, AAR2, RNASEL, ABHD12B, L3MBTL3, CYP26A1, RBM12, ATOH8, RHBDL3, UXS1, FOXL2NB, DSCC1
